regulation of cell-cell adhesion
Sus scrofa, Gene Ontology annotations

Any process that modulates the frequency, rate or extent of attachment of a cell to another cell.

Identifier: GO:0022407
Parent terms: is a regulation of cell adhesion
Regulates: regulates cell-cell adhesion
Child terms with annotated genes: negative regulation of cell-cell adhesion (96); positive regulation of cell-cell adhesion (165); regulation of cell-cell adhesion mediated by integrin (8); regulation of homotypic cell-cell adhesion (21); regulation of heterotypic cell-cell adhesion (12); regulation of calcium-independent cell-cell adhesion (1); regulation of cell-cell adhesion involved in gastrulation (3); regulation of synaptic membrane adhesion (1); regulation of leukocyte cell-cell adhesion (198); regulation of homophilic cell adhesion (1); regulation of cell-cell adhesion mediated by cadherin (12)
Aspect: biological process
Evidence codes: IBA biological aspect of ancestor; IEA electronic annotation

Genes annotated directly (4):
- EFNA5 (ephrin A5): involved in, IBA; IEA
- ADAM8 (ADAM metallopeptidase domain 8): involved in, IBA; IEA
- CD24: involved in, IBA
- RAP1GAP (RAP1 GTPase activating protein): involved in, IBA

Genes annotated directly: involved in, IEA (8):
EPHA7, EPHB3, FUT7, JAK2, PODXL, SRC, ZDHHC18, ZDHHC2

Further genes annotated to more specific terms (251):
A0A8W4FCP5, A0A8W4FF84, ABCA12, ABL1, ADA, ADAMTS18, ADGRG1, ADIPOQ, ADTRP, AGER, AIF1, AKNA, ALOX12, ALOX5, AMBRA1, ANXA1, AP3B1, ARG1, ARG2, ASCL2, ASS1, B2M, BMP2, BMP6, BMP7,
BRD2, C1QTNF1, CARD11, CAV1, CBFB, CBL, CCDC88B, CCL25, CCL28, CCR2, CD1D, CD27, CD274, CD276, CD28, CD3E, CD40LG, CD44, CD47, CD5, CD6, CD69, CD80, CD81, CD9,
CDH1, CDSN, CELA2, CHST2, CTLA4, CTNNB1, CXCL12, CYRIB, DAPL1, DENND6A, DLG5, DOCK8, DPP4, DUSP10, DUSP3, EFNB2, EMILIN2, EP300, EPHA4, ETS1, F11R, FBXO38, FCHO1, FERMT3, FGA,
FGG, FGL1, FLOT2, FOXJ1, FOXO3, FOXP3, FSTL3, FUT4, FUT9, FYN, GATA3, GCNT1, GLI3, GLMN, GPNMB, GTPBP4, HAS2, HAVCR2, HFE, HHLA2, HLA-DOB, HSPD1, HSPH1, ICOS, ICOSLG,
IFNB1, IGF2, IGFBP2, IHH, IL10, IL12A, IL12B, IL15, IL18, IL1A, IL1B, IL2, IL21, IL23A, IL29, IL2RA, IL4, IL4I1, IL6, IL6ST, IRAK1, IRF1, ITGB2, JAG1, JAK1,
JAK3, KAT5, KLHL22, KLHL25, LAG3, LAPTM5, LAX1, LCK, LEP, LGALS9, LOC100152566, LOC100736623, LOC100739707, LOC102161654, LOC110255300, LOC110258578, LOXL3, MAD2L2, MAGI1, MALT1, MDGA1, MDK, MEGF10, MIA3, MMRN1,
NCK1, NEXMIF, NF2, NFAT5, NFKBIZ, NKAP, NODAL, NOTCH1, NOTCH4, P15980, P15981, P15983, PAG1, PCK1, PDCD1, PDCD1LG2, PDPN, PIEZO1, PKP1, PKP3, PLA2G2A, PLA2G2D, PLA2G2F, PLA2G5, PLAUR,
PLPP3, PPARA, PPM1F, PRKAA1, PRKAR1A, PRKCA, PRKCQ, PTPN11, PTPN22, PTPN23, PTPRC, PTPRU, PYCARD, RAG1, RARA, RASAL3, RASGRP1, RC3H1, RC3H2, RELA, RGCC, RHOA, RHOH, RNASE10, RUNX3,
SART1, SCRIB, SELE, SELP, SERPINE2, SH2B3, SHH, SKAP1, SLA-DMB, SLA-DQB1, SLAMF1, SMAD7, SOX12, SOX4, STAT5A, STAT5B, SYK, TBX21, TFRC, TGFB1, TIGIT, TIPE2, TMEM131L, TMIGD2, TMX1,
TNF, TNFRSF13C, TNFSF11, TNFSF9, TRAF6, TYK2, UFL1, VAV1, VCAM1, VEGFA, VNN1, VSIG4, VSIR, VTCN1, WNK1, WNT1, XBP1, XCL1, ZBTB1, ZBTB16, ZBTB7B, ZC3H8, ZDHHC21, ZMIZ1, ZP3,
ZP4
